TG(22:5(7Z,10Z,13Z,16Z,19Z)/15:0/22:6(4Z,7Z,10Z,13Z,16Z,19Z))
Homo sapiens, Harmonizome dataset HMDB Metabolites of Enzymes

Link: http://www.hmdb.ca/metabolites/HMDB55808
Set type: metabolite
Association: protein-metabolite associations by manual literature curation
Measurement: association by literature curation

Genes (34):
APOA1, APOA4, APOA5, APOB, APOC3, APOE, CD36, CEL, CES1, CETP, CPT1A, CPT1B, CPT2, DGAT1, DGAT2, LIPA, LIPC, LIPE, LIPF, LIPG, LPL, MGLL, MOGAT1, MOGAT2, MOGAT3,
MTTP, P4HB, PLB1, PNLIP, PNLIPRP1, PNLIPRP2, PNPLA3, PNPLA4, SLC27A1
